Organism: Homo sapiens
Source: Enrichr library GO Cellular Component 2026
Set type: genes annotated to a Gene Ontology cellular component
Resource: http://www.geneontology.org/

Genes (51):
ACHE ANK3 CAV3 CDK5 CDK5R1 CHRNA1 CHRNB1 CHRND CHRNE COLQ CXADR DAG1 DLG1 DLG2 DLG3 DLG4 DNAJA3 DTNA F2R FCHSD1 FCHSD2 HSPG2 ITGB1 LRP4 MUSK
NLGN1 NRXN1 PDZRN3 RAPSN SERPINE2 SGCA SGCB SGCD SGCG SLC5A7 SLC8A3 SNTA1 SNTB1 SPOCK1 SSPN SYNC SYNGR1 SYNGR2 SYNGR3 SYNGR4 TBC1D24 TRIP4 UNC13A UNC13B UNC13C
UTRN

Gene set: Neuromuscular Junction (GO:0031594)
